Relb (Relb proto-oncogene, NFKB subunit)
Mus musculus, TransmiR v3, ChIP-seq

Level 1: binding at a predicted promoter (247):
mmu-mir-101c, mmu-mir-103-2, mmu-mir-106b, mmu-mir-1191b, mmu-mir-12180, mmu-mir-12183, mmu-mir-12185, mmu-mir-12187, mmu-mir-12188, mmu-mir-12189, mmu-mir-12193, mmu-mir-12196, mmu-mir-12197, mmu-mir-12198, mmu-mir-12201, mmu-mir-12202, mmu-mir-12206, mmu-mir-1231, mmu-mir-132, mmu-mir-135b, mmu-mir-139, mmu-mir-142a, mmu-mir-142b, mmu-mir-151, mmu-mir-1668,
mmu-mir-17, mmu-mir-182, mmu-mir-183, mmu-mir-1898, mmu-mir-18a, mmu-mir-1900, mmu-mir-1930, mmu-mir-1932, mmu-mir-1934, mmu-mir-1945, mmu-mir-1946b, mmu-mir-1954, mmu-mir-1962, mmu-mir-1963, mmu-mir-1970c, mmu-mir-199a-2, mmu-mir-19a, mmu-mir-19b-1, mmu-mir-20a, mmu-mir-212, mmu-mir-214, mmu-mir-219a-1, mmu-mir-22, mmu-mir-23a, mmu-mir-24-2,
mmu-mir-25, mmu-mir-26a-1, mmu-mir-27a, mmu-mir-297a-2, mmu-mir-297a-3, mmu-mir-297a-4, mmu-mir-297b, mmu-mir-297c, mmu-mir-3057, mmu-mir-3075, mmu-mir-3076, mmu-mir-3083, mmu-mir-3083b, mmu-mir-3084-2, mmu-mir-3086, mmu-mir-3088, mmu-mir-3093, mmu-mir-3097, mmu-mir-3100, mmu-mir-330, mmu-mir-342, mmu-mir-3473b, mmu-mir-350, mmu-mir-3547, mmu-mir-374c,
mmu-mir-455, mmu-mir-466a, mmu-mir-466b-1, mmu-mir-466b-2, mmu-mir-466b-3, mmu-mir-466b-4, mmu-mir-466b-5, mmu-mir-466b-6, mmu-mir-466b-7, mmu-mir-466b-8, mmu-mir-466c-1, mmu-mir-466c-2, mmu-mir-466c-3, mmu-mir-466d, mmu-mir-466e, mmu-mir-466f-1, mmu-mir-466f-2, mmu-mir-466f-3, mmu-mir-466g, mmu-mir-466h, mmu-mir-466l, mmu-mir-466m, mmu-mir-466n, mmu-mir-466o, mmu-mir-466p,
mmu-mir-467a-1, mmu-mir-467a-10, mmu-mir-467a-2, mmu-mir-467a-3, mmu-mir-467a-4, mmu-mir-467a-5, mmu-mir-467a-6, mmu-mir-467a-7, mmu-mir-467a-8, mmu-mir-467a-9, mmu-mir-467b, mmu-mir-467c, mmu-mir-467d, mmu-mir-467e, mmu-mir-484, mmu-mir-497b, mmu-mir-5100, mmu-mir-5104b, mmu-mir-5119, mmu-mir-5124a, mmu-mir-5129, mmu-mir-5135, mmu-mir-5136, mmu-mir-5615-1, mmu-mir-5620,
mmu-mir-5621, mmu-mir-6236, mmu-mir-6339, mmu-mir-6347, mmu-mir-6352, mmu-mir-6353, mmu-mir-6361, mmu-mir-6366, mmu-mir-6369, mmu-mir-6376, mmu-mir-6386, mmu-mir-6387, mmu-mir-6398, mmu-mir-6399, mmu-mir-6546, mmu-mir-669a-1, mmu-mir-669a-10, mmu-mir-669a-11, mmu-mir-669a-12, mmu-mir-669a-2, mmu-mir-669a-3, mmu-mir-669a-4, mmu-mir-669a-5, mmu-mir-669a-6, mmu-mir-669a-7,
mmu-mir-669a-8, mmu-mir-669a-9, mmu-mir-669b, mmu-mir-669c, mmu-mir-669d, mmu-mir-669d-2, mmu-mir-669e, mmu-mir-669f, mmu-mir-669g, mmu-mir-669h, mmu-mir-669i, mmu-mir-669j, mmu-mir-669k, mmu-mir-669l, mmu-mir-669m-1, mmu-mir-669m-2, mmu-mir-669o, mmu-mir-669p-1, mmu-mir-669p-2, mmu-mir-6769b, mmu-mir-688, mmu-mir-6901, mmu-mir-6910, mmu-mir-6919, mmu-mir-6926,
mmu-mir-6927, mmu-mir-6928, mmu-mir-6943, mmu-mir-6947, mmu-mir-6953, mmu-mir-6957, mmu-mir-6961, mmu-mir-6973a, mmu-mir-6974, mmu-mir-6975, mmu-mir-6977, mmu-mir-698, mmu-mir-6980, mmu-mir-6981, mmu-mir-6987, mmu-mir-6991, mmu-mir-6992, mmu-mir-7001, mmu-mir-7003, mmu-mir-7012, mmu-mir-7023, mmu-mir-7040, mmu-mir-7044, mmu-mir-7054, mmu-mir-7057,
mmu-mir-7059, mmu-mir-7062, mmu-mir-7071, mmu-mir-7084, mmu-mir-7085, mmu-mir-7086, mmu-mir-7089, mmu-mir-7091, mmu-mir-7119, mmu-mir-713, mmu-mir-721, mmu-mir-7216, mmu-mir-7226, mmu-mir-7233, mmu-mir-7240, mmu-mir-762, mmu-mir-7650, mmu-mir-7653, mmu-mir-7658, mmu-mir-7659, mmu-mir-7666, mmu-mir-7671, mmu-mir-7673, mmu-mir-7678, mmu-mir-7679,
mmu-mir-7681, mmu-mir-7683, mmu-mir-7688, mmu-mir-802, mmu-mir-8091, mmu-mir-8094, mmu-mir-8096, mmu-mir-8099-1, mmu-mir-8100, mmu-mir-8105, mmu-mir-8111, mmu-mir-8115, mmu-mir-873b, mmu-mir-883b, mmu-mir-9-1, mmu-mir-92a-1, mmu-mir-92b, mmu-mir-93, mmu-mir-96, mmu-mir-9718, mmu-mir-9768, mmu-mir-9b-3

Level 2: binding at a promoter supported by high-throughput data (300):
mmu-mir-340, mmu-mir-6971, mmu-mir-1956, mmu-mir-1902, mmu-mir-3569, mmu-mir-6908, mmu-mir-7079, mmu-mir-7074, mmu-mir-7652, mmu-mir-1951, mmu-mir-186, mmu-mir-128-1, mmu-mir-1964, mmu-mir-6997, mmu-mir-693, mmu-mir-3062, mmu-mir-5709, mmu-mir-6930, mmu-mir-7033, mmu-mir-3473d, mmu-mir-6972, mmu-mir-29b-1, mmu-mir-7676-2, mmu-mir-6915, mmu-mir-1249,
mmu-mir-5106, mmu-mir-6400, mmu-mir-3068, mmu-mir-7002, mmu-mir-6916, mmu-mir-5103, mmu-mir-6918, mmu-mir-155, mmu-mir-1950, mmu-mir-7068, mmu-mir-664, mmu-mir-3473e, mmu-mir-1982, mmu-mir-3084-1, mmu-mir-7051, mmu-mir-24-1, mmu-mir-874, mmu-mir-702, mmu-mir-6976, mmu-mir-8095, mmu-mir-27b, mmu-mir-21a, mmu-mir-3572, mmu-mir-3094, mmu-mir-1955,
mmu-mir-7009, mmu-mir-7219, mmu-mir-7670, mmu-mir-101b, mmu-mir-6932, mmu-mir-7028, mmu-mir-6970, mmu-mir-8118, mmu-mir-6914, mmu-mir-7046, mmu-mir-9-3, mmu-mir-8108, mmu-mir-1929, mmu-mir-1291, mmu-mir-7073, mmu-mir-5123, mmu-mir-7227, mmu-mir-6982, mmu-mir-7648, mmu-mir-6516, mmu-mir-5107, mmu-mir-6418, mmu-mir-6983, mmu-mir-5623, mmu-mir-7a-1,
mmu-mir-7024, mmu-mir-6963, mmu-mir-7043, mmu-mir-7042, mmu-mir-7212, mmu-mir-6994, mmu-mir-1936, mmu-mir-1892, mmu-mir-2861, mmu-mir-339, mmu-mir-5130, mmu-mir-326, mmu-mir-7017, mmu-mir-3473f, mmu-mir-7050, mmu-mir-107, mmu-mir-191, mmu-mir-6942, mmu-mir-8102, mmu-mir-1967, mmu-mir-8107, mmu-mir-193b, mmu-mir-6934, mmu-mir-877, mmu-mir-709,
mmu-mir-5624, mmu-mir-3092, mmu-mir-30c-1, mmu-mir-365-1, mmu-mir-8114, mmu-mir-744, mmu-mir-146a, mmu-mir-700, mmu-mir-568, mmu-mir-7034, mmu-mir-1839, mmu-mir-7019, mmu-mir-149, mmu-mir-219c, mmu-mir-705, mmu-mir-678, mmu-mir-140, mmu-mir-697, mmu-mir-1843a, mmu-mir-6929, mmu-mir-1960, mmu-let-7i, mmu-mir-7087, mmu-mir-6990, mmu-mir-7655,
mmu-mir-8106, mmu-mir-6986, mmu-mir-3066, mmu-mir-491, mmu-mir-687, mmu-mir-505, mmu-mir-677, mmu-mir-26a-2, mmu-mir-5101, mmu-mir-147, mmu-mir-706, mmu-mir-6988, mmu-mir-1958, mmu-mir-6899, mmu-mir-7083, mmu-mir-761, mmu-mir-1306, mmu-mir-1190, mmu-mir-5125, mmu-mir-1192, mmu-mir-6391, mmu-mir-3064, mmu-mir-7081, mmu-mir-146b, mmu-mir-3473g,
mmu-mir-29a, mmu-mir-7027, mmu-mir-6905, mmu-mir-210, mmu-mir-1b, mmu-mir-7029, mmu-mir-1933, mmu-mir-1938, mmu-mir-8098, mmu-mir-103-1, mmu-mir-23b, mmu-mir-6968, mmu-mir-29b-2, mmu-mir-6955, mmu-mir-188, mmu-mir-7015, mmu-mir-1927, mmu-mir-1198, mmu-mir-5122, mmu-mir-7048, mmu-mir-1907, mmu-mir-7669, mmu-mir-6921, mmu-mir-221, mmu-mir-425,
mmu-mir-101a, mmu-mir-7021, mmu-mir-7090, mmu-mir-219b, mmu-mir-7078, mmu-mir-6956, mmu-mir-7682, mmu-mir-8112, mmu-mir-6541, mmu-mir-7675, mmu-mir-5128, mmu-mir-6407, mmu-mir-6903, mmu-mir-8104, mmu-mir-1942, mmu-mir-6896, mmu-mir-6917, mmu-mir-719, mmu-mir-7663, mmu-mir-5618, mmu-mir-6967-2, mmu-mir-7013, mmu-mir-7220, mmu-mir-3618, mmu-mir-7082,
mmu-mir-1931, mmu-mir-7677, mmu-mir-500, mmu-mir-33, mmu-mir-26b, mmu-mir-7115, mmu-mir-546, mmu-mir-1843b, mmu-mir-6978, mmu-mir-6937, mmu-mir-6946, mmu-mir-652, mmu-mir-207, mmu-mir-7237, mmu-mir-7063, mmu-mir-5098, mmu-mir-222, mmu-mir-6958, mmu-mir-30e, mmu-mir-3060, mmu-mir-320, mmu-mir-681, mmu-mir-8092, mmu-mir-6951, mmu-mir-8093,
mmu-mir-3535, mmu-mir-6979, mmu-mir-16-1, mmu-mir-6948, mmu-mir-7668, mmu-mir-6989, mmu-mir-6898, mmu-mir-7651, mmu-mir-6912, mmu-mir-5616, mmu-mir-30d, mmu-mir-7654, mmu-mir-7117, mmu-mir-29c, mmu-mir-6999, mmu-mir-7077, mmu-mir-3960, mmu-mir-7022, mmu-mir-5121, mmu-mir-7657, mmu-mir-7016, mmu-mir-3108, mmu-mir-7687, mmu-mir-5113, mmu-mir-7061,
mmu-mir-362, mmu-mir-6922, mmu-mir-5619, mmu-let-7g, mmu-mir-8097, mmu-mir-7030, mmu-mir-7649, mmu-mir-7075, mmu-mir-7031, mmu-mir-3473a, mmu-mir-6962, mmu-mir-501, mmu-mir-6900, mmu-mir-6920, mmu-mir-6998, mmu-mir-7036a, mmu-mir-6964, mmu-mir-193a, mmu-mir-7058, mmu-mir-7011, mmu-mir-1949, mmu-mir-1943, mmu-mir-7032, mmu-mir-7045, mmu-mir-6904,
mmu-mir-223, mmu-mir-3112, mmu-mir-6897, mmu-mir-5131, mmu-mir-574, mmu-mir-7008, mmu-mir-1191a, mmu-mir-6931, mmu-mir-15a, mmu-mir-7018, mmu-mir-185, mmu-mir-331, mmu-mir-532, mmu-mir-3101, mmu-mir-6374, mmu-mir-6967-1, mmu-mir-28a, mmu-mir-692-1, mmu-mir-6925, mmu-mir-1948, mmu-mir-6939, mmu-mir-7036b, mmu-mir-7069, mmu-mir-7026, mmu-mir-3061
